Organism: Homo sapiens
Source: Harmonizome dataset PFOCR Pathway Figure Associations 2024
Set type: pathway
Association: protein-pathway associations extracted from figures in published literature
Measurement: association by literature curation

Genes (30):
CREBBP, CTBP2, DBX1, DTX2, DTX3, DTX3L, DTX4, DVL1, DVL2, DVL3, EP300, HDAC2, HES5, JAG2, KAT2A, KAT2B, MAML2, MFNG, NCOR2, NCSTN, NOTCH1, NOTCH2, NOTCH3, NOTCH4, NUMB,
NUMBL, PSEN1, PSEN2, RBPJL, SNW1

Gene set: PMC10740511__F5
Identification of Potential miRNA–mRNA Regulatory Network Associated with Growth and Development of Hair Follicles in Forest Musk Deer (Pathway Figure Optical Character Recognition, )
Study: PMC10740511
Link: https://pfocr.wikipathways.org/figures/PMC10740511__F5.html
